Set: Platelet Undefined Mouse
Species: Mus musculus
Database: Enrichr library CellMarker 2024
Set type: marker genes of a cell type
Resource: http://bio-bigdata.hrbmu.edu.cn/CellMarker/

Genes (11):
Itgb3, Itgav, Bsg, Cd109, Selp, Lamp2, Itga2b, Mpl, Lamp1, Fcer1g, Itga2
